GO term: SLIK (SAGA-like) complex
Species: Mus musculus
Database: Gene Ontology annotations
Description: A SAGA-type histone acetyltransferase complex that contains a smaller form of Spt7 (lacking the SPT8 binding region) than the fungal SAGA complex, and consequently lacks Spt8. The complex is involved in the yeast retrograde response pathway, which is important for gene expression changes during mitochondrial dysfunction.
Identifier: GO:0046695
Synonyms: SAGA (alt) complex; SALSA complex; SLIK/SALSA complex
Parent terms: is a SAGA-type complex
Aspect: cellular component
Evidence codes: IEA electronic annotation

Genes annotated directly (2):
- Taf6l (TATA-box binding protein associated factor 6 like): part of, IEA
- Taf6 (TATA-box binding protein associated factor 6): part of, IEA
